# TBP (TATA-box binding protein)

Organism: Homo sapiens
Source: ChEA3 tissue library, fibroblast
Content: genes co-expressed with the factor in samples of this tissue

Co-expressed genes (300):
RP11-274M17.2, RP11-210H10__A.1, CD163L1, SPTLC1P2, RPS17P8, RP11-296O14.1, H3P12, BOLA3, CCDC32, CCT6A3P, KRT18P64, RPL12P30, CALM1P1, NACAP8, SMIM19, NEDD8, CINP, IFT25, NDUFB9, RPL21P2, PFDN1, ACOT2, ITGAE, VPS25, RP11-572P18.1,
COA3, HLA-U, MAPK1IP1L, IAH1, RP11-403P14.1, ATP5PO, RP1L1, CAPZA1, AL023875.1, RP11-583F2.1, HPF1, PSMA1, FGD5P1, SERPINB6, RPLP2P1, AGXT, MNAT1, RPL36AP15, SERGEF, SNRPEP2, SS18L1, PBOV1, ROMO1, ANKRD36B, TNFSF14,
MPV17, PRSS40A, CATSPERQ, RPL21P103, PPP1CB, RPL23AP8, EXOSC8, MDP1, GP6, CYP4F35P, NDUFV2P1, AC069154.4, MRPL54, PTPN7, ZNF700, ELP6, PSMB5, TMEM131L, TSPYL1, NDUFV2, RP11-611O2.3, CHP1, PSMA4, AC073465.3, PSMB6,
AC005534.6, RASSF6, CACUL1, CDC26, RPL21P129, NOP16, LSM12, SKP1, CASP2, MZB1, RAP2B, CTD-3057O21.1, PSMB3, RP13-608F4.5, SLIRP-OT1, RP11-254A17.1, DGUOK, CCDC28B, MYL12B, CFAP20, RPL12P37, ZNG1A, SLC39A11, RMND1, EXOSC1,
RP11-288E14.2, UTP11, NDUFB8, MRPL9, RP1-249H1.3, SPCS2P4, CIAO2A, TRIAP1, PDZD11, EIF4EP2, RP11-299L17.1, RP11-415I12.1, TIMM23, RPL3L, ATP5F1EP2, ETNPPL, MRPL32, COPS4, NAA20, MORF4L1, RP11-234B24.6, AGGF1P6, DNAJC3, PARK7, RPL21P111,
CLEC4C, ARL11, ANKRD45, EIF3M, RP1-102E24.6, FRMPD3, NR1I3, RP1-121G13.3, GFOD2, TRPM6, RP11-447H19.4, TRA2A, LILRA6, RPL21P13, NOP10, H3P6, CKLF, STRN3, ITPA, DYNLL1, RP11-85G20.2, PSMA5, ATP5PF, RP11-500M8.7, BBS4,
EPS15P1, RP11-407P2.1, MRPS24, NOL8, UXT, PIP4K2A, SS18L2, SAR1B, RPL21P7, PRAP1, HSCB, BNIP3P37, TIMCC, ATP5MC1, TMEM154, SAR1A, MGST3, NDUFB3, SEC14L4, OR1AB1P, DAP3, ZNG1B, NDUFC1, C6orf62, TMEM60,
AC006011.4, RP11-67P15.1, UBL7, SIDT1, WNT9B, MRPL36, HSD17B7, TPI1, APOC1P1, SNRPD2, ATP5F1C, PRDX3, PPIL4, MCTP1, WASHC3, NUDT19, RP11-249C24.12, NDUFB4, EBP, OTUD6A, SRSF7, SMU1, MRPS11, PSMA6, GGT6,
ALKBH1, ANXA2, CNOT9, UGT2B15, RP11-339B9.1, GS1-388B5.1, SF3B6, SFT2D1, TRAPPC4, MICOS13, MDS2, HSPB2, CDH17, FUT6, MRPL39, TCF23, KRT18P35, DGKB, RP11-606M12.1, AC110615.1, RP11-217O12.1, SSBP1, IFT43, NUDT15, KCNK3,
DCTPP1, EIF4E, PSMD11, SLC7A9, JTBP1, S1PR2, PAAF1, RPSAP42, PAFAH1B2, ACP1, GTSF1, CYP4F8, LRMDA, ATP5PB, PSMA3, MDH1, CLHC1, NDUFS4, NDUFA12, EEF1E1, VPS29, MRPL27, PSMD12, CABP4, DPAGT1,
DYNLT1, FRG1HP, DEDD, COPS5, AEBP2, PSMC6, SLC25A5, CEP15, SIVA1, CNIH4, AC010287.1, LSM10, MKRN9P, RP11-757H14.2, TBL1XR1, IQCF3, BDP1P, RP11-378G13.2, HIGD2A, PSMD4, SKIC8, PAM16, TMEM105, RP11-9D8.1, SLC25A21,
MIER1, RNF223, ARHGDIG, RPL31P35, TRPV3, SRPRB, RAP1GDS1, SFR1, RTL8A, ANKRD13C-DT, LSM6, EXOSC7, DMBT1L1, TRAPPC2, TMEM14A, CD300LG, NAAA, AKR7L, SLC51A, SMIM26, PSMB4, DRICH1, AXL, SARNP, BICC1
